Transcription factor: UNCX (UNC homeobox)
Species: Homo sapiens
Database: ChEA3 tissue library, ovary
Content: genes co-expressed with the factor in samples of this tissue

Co-expressed genes (300):
ABCB10P4, CH17-184J24.2, TCL1B, KRT25, RXFP1, LL0YNC03-29C1.1, SHISA3, TAS2R2, RP11-362M19.1, RP11-315O8.1, RP11-203P23.2, RIMKLB, MTND5P40, RP11-472F21.1, RP11-483E23.5, CPNE8, RP11-505O17.1, DPPA2, TMEM101, MTND4P19, ENTPD5, RP11-20D14.4, LHFPL3, SCML2P1, RBMX2P1,
AC007136.1, RP1-13D10.3, RP1-288M22.1, OR7E93P, PPP1R26P5, HLA-Z, RP11-15E18.3, ANKRD33, SGK2, KRT223P, GEMIN2P1, SLC3A1, PTPN5, APOOP1, PLCXD1, RP11-554L12.3, SETD6P1, AC117490.2, NIFKP7, SCN7A, SLC25A29, ST13P13, OR7E130P, DUX4L20, DUX4L22,
DUX4L23, DUX4L24, AK3P2, FGFR4, RP3-450M14.1, DEFB1, METTL21C, CTD-2320J21.1, YWHAEP3, RP11-107E21.1, ATP6V1G3, AL022344.2, AC007326.12, MTND6P6, RP11-237P21.1, RP11-12A20.13, CYP2C18, ADAM2, RP11-1134I14.4, FGF18, RP11-147B8.3, SLC7A7, AGAP9, RP11-856M7.8, NDUFS5P6,
SLC16A5, RP11-486M3.2, VN1R35P, RP11-1112G13.3, TNNI3, STX16, RP11-483E23.9, DDX39AP1, RP11-366M4.18, MOB1AP1, AC072052.7, AQP1, AC079448.1, ANXA4, RP11-146F11.3, SPDYC, SMIM24, RP11-372E1.7, MMP24OS, WDR72, RP11-1053O12.1, AC007568.1, MTCO1P27, NMTRQ-TTG12-1, RBPMS,
RP11-107C10.1, MTCO1P35, RP11-340I6.4, CHRD, SSH2, RP11-756D7.1, RP11-397D21.1, NDUFA3P6, NUS1P2, IGLCOR22-1, NUP50, RPL3P4, NUS1, PRRX2, RP11-250H24.6, RP11-775E10.1, MZT1P1, RP11-497K15.1, OR7E97P, ARAFP1, BAIAP2L2, RP11-109G23.1, MT-ATP8, RAPH1, AC006994.3,
RCC2P1, MTCO3P27, SUB1P2, CYP2C58P, TBCE, GS1-124K5.8, MRPL42P2, HSPA12A, RP11-248B24.5, TBX15, RP11-52M17.1, RP11-1081L13.3, RPL14, PROK2, RPL7L1P13, RP3-382I10.2, OR7E154P, ATP1B1, SULT1C2P2, LTO1P1, DNAJA1P6, SLC25A16, SLC44A3-AS1, LARP7P2, RP4-717M23.2,
LAMC1, RP11-146F11.2, OLFM2, AC112229.6, SLC38A4, AC138647.1, DNAH5, TRBV23OR9-2, AC138472.4, SLC22A5, WBP1LP3, RP11-60E8.2, CTD-2183H9.7, HNF1B, CTD-3088G3.4, CTB-113I20.1, PRMT9, RP5-930J4.5, PFDN6, IGKV1OR-3, MTMR7, GSTM3, SLC16A4, MSX1, MTATP6P27,
C1DP3, RP1-267D11.1, RP11-10A14.8, FAM27B, RAB26, MT-ND3, KYNUP1, SLC25A15, RP11-483E23.4, CTB-152G17.4, RP11-423H2.1, RP3-336K20__B.2, VN1R13P, OR2B8, APOM, RP11-298E10.1, RP11-588F10.1, RP11-399F4.1, SNRPGP17, RP11-344N17.11, TFAMP1, LAMB1, CRTAP, NHSL1, GPR143,
PRKAB1, RFPL4B, NUP210, RP11-536C10.5, AC012671.2, OR4A9P, CTA-85E5.7, CSTB, RP11-242D8.2, RP5-1012F16.2, RP3-412A9.15, KLHDC9, SAGE1, MSH5-SAPCD1, ZNF603P, SNX2, PPARG, OFD1P6Y, RP11-616M22.10, KRT27, INSL5, OR8J3, RP5-862K6.4, TRMT112P2, KRTAP17-1,
PRKRIP1, LL0XNC01-220B11.1, CRIP1P3, RP11-548K12.11, ENTPD1, AC104650.1, RPSAP51, RP11-38J22.2, AC072061.2, IGKV3D-34, APOBEC3H, RP11-12L8.2, CTD-3187F8.7, SERF1AP1, AC140725.7, LPIN3, OR10AE3P, AF146191.8, ELOCP32, CR769776.3, RP11-435I10.3, NHS, RP3-477O4.5, NPIPB11, PGC,
IGLCOR22-2, RP1-253B10.2, GALNT11, RP11-597M17.2, WDR91, CTC-281M20.3, AC008746.9, MT-ND4L, CTD-3107M8.2, CTD-2547E10.5, USP9YP30, MTATP6P21, RP11-776A13.4, RP4-639J15.2, PYGL, RARRES2P11, METTL9, CLUHP10, CDRT15P10, HGD, RASL11B, ARMC7, OR8I1P, KRTAP12-3, IGLJ6,
ZHX3, KIF12, CTSC, DEFB133, SDR42E1P1, DUX4L29, RP3-492P14.2, PKNOX1, RP11-583F2.6, RP11-12P19.2, SS18L2P1, IL25, RP1-37N7.6, ASIC1, ABCC5, RP5-1068H6.1, RP11-575G13.3, RP11-485B17.5, WARS2P1, AC006022.4, RP11-111G20.3, C1QL1P1, RP1-81D8.6, RP11-932O9.3, GAPDHP16
